LMX1B (LIM homeobox transcription factor 1 beta)
Homo sapiens, ChEA3 tissue library, colon

Content: genes co-expressed with the factor in samples of this tissue

Co-expressed genes (300):
PAX2, B4GALNT1, HCN4, LHX2, SYT3, DIRAS1, RASGEF1A, GTSF1, NALF2, FBXL16, MAPT, ISYNA1, CHD5, NKX6-1, NKX2-8, KCNQ2, MAGEB2, SHOX2, ANKRD19P, RTBDN, GSTM3P1, HOXC9, GABRQ, FSD1, KCNH3,
M1AP, PRRT4, UNC13A, TONSL, OTX1, ELFN2, TUBB4A, TNNT1, RECQL4, MAST1, DPF1, CPNE7, CILP2, ONECUT3, MAGEA2, GPAT2, CSAG3, KHSRPP1, RAC3, SHISA8, SLC10A4, PNPLA5, GABRD, MEIOSIN, RTN4RL2,
GAREM2, LINGO1, ARL14EPL, BRSK1, EXTL3, IRX4, SLC22A31, KIF18B, DNAAF3, UBE2O, CDH22, DMKN, ICAM5, TMEM221, CACNA1B, FRMD5, GBX1, CDT1, AKAP12, AP1S3, SPINDOC, TAF9P3, SULT4A1, GTPBP3, MAGEA3,
KLHL17, TMEM59L, ARHGEF19, NLRP2, MAPK12, PLAC8L1, ABHD10, LARGE2, TNNI3, BOP1, PDP1, RP1-85D24.1, TLCD5, TERF2, FASN, C1QL4, NKX1-2, TP73, HBE1, HS3ST1, HGS, EME1, CTB-60B18.23, KCNK13, DHX30,
ESPL1, GRIN2D, CSAG2, PTH2, CST6, PPRC1, CGB7, PPP1R1C, DNMT3B, SLC4A3, KHDC1L, C2CD4C, RAB36, SYTL3, BCORL1, RBMXL2, FBXO41, ANKRD11, CRLF1, ADGRL1, MGAT5B, AC026954.6, TMEM151A, ANKRD13B, PTPRS,
FAM171A2, DKK1, CPA4, LHX5, RP11-11A9.1, DNMT1, NUP188, ACTR5, PITX3, NPW, NOC2L, PRAME, SH2D5, TLX3, FAM234B, NTSR1, CFAP77, CTU2, POLR3G, KREMEN2, IGF2BP3, SLC27A6, MRPS23, POLE, CFAP46,
SIX4, NT5C3B, POMGNT2, VARS1, RP11-281P11.1, CYP24A1, MSLNL, TRIM28, SLC6A17, PLEKHH3, STMN3, LRFN1, GOLGA8K, TMEM132A, RNF182, SRRM3, WNT3A, EXOSC9, NUP85, MAPK8IP2, NLGN2, MYH15, XAB2, PDCD11, HEATR6,
TUBG1, CSF2RBP1, DCBLD2, CGB2, SNAPC4, ARHGAP39, CCDC137, RNPS1, NPLOC4, ELAVL1, ZIC2, HMGA1, CBX2, KLC2, SEC14L4, CBX1, PABIR2, UTP4, RP11-546B8.6, RPRML, FANCA, CIBAR1, SAMD4B, TYMS, PRSS53,
TICRR, RP5-882O7.1, SLC35F3, WNT16, ARHGEF4, PKN3, MACROH2A2, DBNDD1, ASIC1, EEF1A2, AOC2, DBN1, LAPTM4B, MPP2, B4GALNT4, PPP2R2C, RP11-21I4.3, SRP68, LLGL1, GFY, AP3S1, PARP2, MED12L, PUF60, MKI67,
PRR23D1, FOXK2, ITPRIPL1, AMH, KHSRP, POP1, STIP1, CCDC63, ATP4A, TSPAN5, POLR2A, PLK1, EXOSC2, GUCA1B, APLP1, ONECUT1, KIFC1, GCSH, TCOF1, HSP90AB1, NME1, TIAM1, MTHFD1L, SOX12, GTF3C1,
HS6ST2, CACNA2D2, DBF4B, RP11-451F20.1, AACSP1, LMTK3, PRR23D2, MCIDAS, PWWP3B, KPNA2, FBXO44, NELFA, RBP7, CDR2L, KCNG1, GAMT, CASKIN1, SLC16A8, MIR9-1HG, ASPNAT, FAAHP1, FOXD4L4, NEIL2, ARHGAP29, IPO9,
ALYREF, SPATS2, RP11-114H23.3, PRMT1, DPF2, ENTREP3, FOXC1, UBE2S, TAFA3, UHRF1, CDCA5, WDR62, RP11-431K24.2, ATAD3A, ERCC2, RP11-551L14.7, MCM5, PRMT5, AMZ2, TECTA, CAD, LMNB2, WNT7B, PYCR1, FOXD4L5
